Gene list: axon guidance receptor activity
Species: Homo sapiens
Database: Harmonizome dataset GO Molecular Function Annotations 2025
Description: Combining with an extracellular messenger and transmitting the signal from one side of the membrane to the other to results in a change in cellular activity involved in axon guidance. (Gene Ontology, GO_0008046)
Link: http://amigo.geneontology.org/amigo/term/GO:0008046
Set type: molecular function
Association: gene-molecular function associations from curated gene annotations
Measurement: association by literature curation

Genes (7):
L1CAM HMCN2 ROBO1 ROBO2 EPHA7 MYOT PTK7
